Organism: Mus musculus
Source: Mouse Genome Informatics, Mammalian Phenotype annotations of single-gene genotypes

Genes whose perturbation gives this phenotype (3):
- Nr0b1 (nuclear receptor subfamily 0, group B, member 1): Nr0b1<tm1.1Lja>/Y PMID:11564714
- Dmrt1 (doublesex and mab-3 related transcription factor 1): Dmrt1<tm1.1Zark>/Dmrt1<tm1.1Zark> PMID:11040213
- Inha (inhibin alpha): Inha<tm1Bay>/Inha<tm1Bay> PMID:17652186

Phenotype: increased Sertoli cell proliferation
increase in the expansion rate of a Sertoli cell population by cell division
Identifier: MP:0031407
Synonyms: elevated Sertoli cell proliferation
Parent terms: is a increased cell proliferation; is a abnormal Sertoli cell proliferation
